SUGT1
Homo sapiens, miEAA, miRTarBase mature

microRNAs (142):
hsa-miR-4744, hsa-miR-612, hsa-miR-765, hsa-miR-1288-5p, hsa-miR-548d-3p, hsa-miR-548ac, hsa-miR-4432, hsa-miR-125b-2-3p, hsa-miR-185-5p, hsa-miR-4505, hsa-miR-1321, hsa-miR-548z, hsa-miR-34a-5p, hsa-miR-383-3p, hsa-miR-6860, hsa-miR-548aj-3p, hsa-miR-6809-3p, hsa-miR-148a-5p, hsa-miR-3133, hsa-miR-5582-3p, hsa-miR-18a-3p, hsa-miR-4767, hsa-miR-4457, hsa-miR-149-3p, hsa-miR-583,
hsa-miR-214-3p, hsa-miR-548bb-3p, hsa-miR-6833-3p, hsa-miR-4728-5p, hsa-miR-4690-5p, hsa-miR-450a-1-3p, hsa-miR-4644, hsa-miR-4510, hsa-miR-30c-1-3p, hsa-miR-616-5p, hsa-miR-6133, hsa-miR-548aq-3p, hsa-miR-1913, hsa-miR-6873-3p, hsa-miR-208b-3p, hsa-miR-548ae-3p, hsa-miR-3122, hsa-miR-520g-3p, hsa-miR-208a-3p, hsa-miR-8485, hsa-miR-4530, hsa-miR-576-5p, hsa-miR-6780a-5p, hsa-miR-139-5p, hsa-miR-6779-5p,
hsa-miR-6845-3p, hsa-miR-372-5p, hsa-miR-6883-5p, hsa-miR-6129, hsa-miR-3945, hsa-miR-373-5p, hsa-miR-4422, hsa-miR-6130, hsa-miR-125a-3p, hsa-miR-552-3p, hsa-miR-627-3p, hsa-miR-1281, hsa-miR-570-3p, hsa-miR-1224-3p, hsa-miR-3621, hsa-miR-6758-3p, hsa-miR-3130-3p, hsa-miR-3126-5p, hsa-miR-4485-5p, hsa-miR-4799-5p, hsa-miR-520h, hsa-miR-1285-3p, hsa-miR-30b-3p, hsa-miR-7106-5p, hsa-miR-3158-5p,
hsa-miR-4279, hsa-miR-4284, hsa-miR-548x-3p, hsa-miR-6513-5p, hsa-miR-3689c, hsa-miR-4793-3p, hsa-miR-186-5p, hsa-miR-5787, hsa-miR-4739, hsa-miR-4784, hsa-miR-8087, hsa-miR-6785-5p, hsa-miR-508-5p, hsa-miR-4306, hsa-miR-3187-5p, hsa-miR-371a-5p, hsa-miR-4768-5p, hsa-miR-4756-5p, hsa-miR-371b-5p, hsa-miR-5189-5p, hsa-miR-5196-5p, hsa-miR-6834-5p, hsa-miR-6127, hsa-miR-3150b-3p, hsa-miR-1273h-5p,
hsa-miR-150-5p, hsa-miR-5589-3p, hsa-miR-1226-5p, hsa-miR-4263, hsa-miR-30c-2-3p, hsa-miR-513c-5p, hsa-miR-24-3p, hsa-miR-548h-3p, hsa-miR-6835-3p, hsa-miR-324-3p, hsa-miR-6788-5p, hsa-miR-514b-5p, hsa-miR-6875-5p, hsa-miR-4253, hsa-miR-6089, hsa-miR-3622b-5p, hsa-miR-3689a-3p, hsa-miR-3973, hsa-miR-3689b-3p, hsa-miR-887-5p, hsa-miR-499a-5p, hsa-miR-186-3p, hsa-miR-548am-3p, hsa-miR-1306-5p, hsa-miR-4509,
hsa-miR-4668-3p, hsa-miR-298, hsa-miR-6799-5p, hsa-miR-761, hsa-miR-5100, hsa-miR-6734-5p, hsa-miR-7977, hsa-miR-219a-1-3p, hsa-miR-513b-5p, hsa-miR-3619-5p, hsa-miR-6862-5p, hsa-miR-6778-3p, hsa-miR-548ah-3p, hsa-miR-3913-5p, hsa-miR-634, hsa-miR-548j-3p, hsa-miR-4747-5p
